Organism: Homo sapiens
Source: Gene Ontology annotations
Aspect: biological process
Evidence codes: IDA direct assay

Genes annotated directly (1):
- EP300 (EP300 lysine acetyltransferase): involved in, IDA PMID:17267393; IDA PMID:29775581

GO term: peptidyl-lysine butyrylation
The butyrylation of a lysine residue in a protein. Butyryl is the univalent radical C3H7COO- derived from butyric acid.
Identifier: GO:0140067
Parent terms: is a protein acylation
